# positive regulation of endoplasmic reticulum unfolded protein response (GO:1900103)

Organism: Mus musculus
Source: miEAA, GO Annotations indirect mature

microRNAs (23):
- mmu-miR-340-5p
- mmu-miR-466f-3p
- mmu-miR-466i-3p
- mmu-miR-29b-3p
- mmu-miR-329-3p
- mmu-miR-103-3p
- mmu-miR-208a-5p
- mmu-miR-297a-5p
- mmu-miR-425-5p
- mmu-miR-125b-5p
- mmu-miR-669f-3p
- mmu-miR-539-3p
- mmu-miR-873a-5p
- mmu-miR-466m-3p
- mmu-miR-23a-3p
- mmu-miR-3095-5p
- mmu-miR-466l-3p
- mmu-miR-381-3p
- mmu-miR-362-3p
- mmu-miR-15a-5p
- mmu-miR-27a-3p
- mmu-miR-466o-3p
- mmu-miR-467a-5p
